# common cold

Organism: Drosophila melanogaster
Source: Alliance of Genome Resources disease annotations
Evidence codes: IEA electronic annotation

An upper respiratory tract disease which involves inflammation of the mucous membranes of the nose, throat, eyes, and eustachian tubes with watery then purulent discharge. This is an acute contagious disease caused by rhinoviruses, human parainfluenza viruses, human respiratory syncytial virus, influenza viruses, adenoviruses, enteroviruses, or metapneumovirus.

Associated genes (1):
- Prx5 (Peroxiredoxin 5): marker via orthology, IEA based on PRDX5 (Hsa)

Identifier: DOID:10459
Synonyms: acute coryza; acute nasopharyngitis; acute rhinitis; Acute viral rhinopharyngitis; Catarrh; Catarrhs
Parent terms: is a Enterovirus Infections; is a Respiratory Tract Infections; is a upper respiratory tract disease
